# ZNF573 (zinc finger protein 573)

Organism: Homo sapiens
Source: ChEA3 tissue library, colon
Content: genes co-expressed with the factor in samples of this tissue

Co-expressed genes (300):
TPTEP1, ZNF717, ANKFN1, POLR1HASP, LINC00680, AC002429.5, TTC6, ANKRD20A5P, IFT38, ALG11, RP3-449O17.1, INSL6, ZNF583, RGS9, TPRG1, RP11-454P7.3, ZNF571, CTD-3105H18.18, RP1-274L7.4, ZNF480, CC2D2B, ANKRD30BP2, CTD-2311M21.2, ADCY2, CCDC144BP,
SMIM8, RP11-15B24.5, SPEF2, HERC2P4, KCNV1, FER1L5, TEX9, CTD-2554C21.2, ZNF785, TMC3, SCAND2P, RP5-1063M23.3, CYP17A1, ZNF611, ZNF891, ZKSCAN7, ZNF585A, RP11-9J18.1, ZNF23, CCDC180, PKD2L2, CEP126, FRRS1L, C2orf92, AC093642.5,
ABRAXAS1, FAM47E, ATP5F1AP10, MAPDA, RP11-507M3.1, ALG14, ZNF345, EFHC1, MAGI2, RP11-381O7.3, ABCA9, SERTAD4BP, ERICH3, APOL4, ZNF568, CECR7, GTF2IP7, ZNF19, INO80C, ZFP82, ANKRD20A3P, ZNF225, GOLGA2P11, CCDC200, RRN3P3,
ZNF813, RP11-453N18.1, ZNF383, SCN1A, DYNAP, ZNF765, ZNF605, RPH3A, ZC3H6, SLITRK5, PPP2R2B, SULT1C5P, TPTE2P2, ZNF774, ZNF470, SLC35F4, CCDC30, BX004987.1, SLC47A1, HYDIN, SLC22A25, PRKN, RP11-167N24.3, SHISAL2A, COL19A1,
LASP1NB, CCDC181, PDE11A, ZNF154, LGI1, EFCAB3, LLNLF-187D8.1, NYAP2, EFCAB6, OLA1P3, PUS7L, TTC34, ANKRD20A19P, ZNF675, ERVW-1, HOMER2, COL28A1, AC156455.2, CACNB4, SLFN12L, ZFP14, PXYLP1, SSTR2, PCBD2, KCNB1,
ZNF649, XX-CR54.1, IQCF3, KIF6, ZNF382, FYB2, MTRFR, SYT16, CYB5R4, NOS2P3, RP11-504P24.3, RP11-177B4.1, DRC8, ZNF701, LDHAL6CP, CMSS1, TIGD1, CNIH3, WHAMMP3, AKR1B15, XKR5, OPRM1, HYKK, AC008072.1, RP5-1000K24.2,
RP11-646I6.3, TIMM23B, FAM153B, CDH18, GXYLT1P4, ZNF626, PLEKHA5, L3MBTL1, CHST12, AC000367.1, PGBD4, PRDM5, METTL21EP, SPATA6L, ZNF780A, RHEX, CFAP92, CPAMD8, ZNF37A, EPPIN, ZNF549, SEPTIN14P19, CYB5R5, CFL1P1, RGSL1,
FGF13, MYO1H, UNC80, METTL6, SCRG1, CFAP251, SRARP, CXXC4, ESR2, ZNF234, CYP46A1, FAM228B, CTD-2369P2.10, RP11-455G16.1, RP11-484L7.2, ANKRD30A, SPTLC3, CTCFL, CNGB1, TPRXL, ZNF814, ZNF529, SV2C, CFAP70, AP002962.1,
RP11-52B19.10, C12orf60, PAAF1, TRAPPC3L, SLC4A5, MBD5, POU5F2, GLIPR1L2, GALR1, USP8, RP11-586D19.1, RP11-252A24.2, TOGARAM2, CCDC144A, IGFL4, LCLAT1, ZNF670-ZNF695, WTIP, ADAM32, BCORP1, DNAJB13, ZNF471, DNAL1, SCAPER, CPN2,
AK9, SLC7A14, PDE4DIP, STRC, PPP5D1P, CFAP221, KLRD1, ANKRD18DP, ZNF233, MCF2L2, HTN1, HEATR4, FBXO15, CFAP69, ZNF280D, CCDC122, TMEM213, RP11-58E21.1, RPS4XP5, SCLY, CYP4F8, KIAA2012, CRYBB2P1, SIGLEC15, DNAH7,
UNC13C, SLC13A4, TMC2, NANOG, SLC16A10, FAM153CP, CNDP1, NKAP, KCTD16, KLF8, ZNF546, FAR2P1, HINFP, NTRK3, SFXN2, IRAK1BP1, MACROD2, TPH2, POTEC, SMAD2, REV3L, TCTN2, ZNF333, INTU, FPGT-TNNI3K,
RAD9B, CCDC169, C1QTNF9, ZNF483, TMPRSS12, CEP41, RP11-480I12.9, PRDM14, NXNL2, TCTN1, HTRA4, HNRNPA1P54, REDIC1, ZC3H11D, KIR3DX1, CYP27C1, ZNF493, GRM7, RILPL1, PLA2G2C, ARHGAP28, DOCK7, FRMPD2, SEC14L3, LRRC7
